Organism: Mus musculus (genes given as human orthologs)
Source: Harmonizome dataset Allen Brain Atlas Adult Mouse Brain Tissue Gene Expression Profiles
Set type: tissue
Association: gene-tissue associations by differential expression of gene across tissues
Measurement: gene expression by in situ hybridization

High expression (525):
POPDC2, TYW1, AMTN, TTC27, SERPINB4, PKIB, RTP1, KCTD8, HMCN1, ARMCX1, ASB10, NPR1, SPP2, NPR2, PAPSS2, HSD17B6, ODAD2, GPR151, MGAT4C, STAG2, GLI3, SLC51B, SERTAD3, INSL6, PCGF5,
SPDEF, DNAJB13, GABBR1, C20orf96, PRKCQ, PAOX, TUBD1, DAND5, UCHL3, KRTDAP, CTNNA3, RBPMS2, NECAB3, CBLN2, KLK14, CFAP157, KRT71, MARCHF11, CFAP43, PTH2R, MAP10, AXIN2, LEFTY2, TTLL6, CFAP141,
MYO1H, MRPL33, SLC39A11, CDA, SLC25A42, TYMP, ZBTB4, BHLHE23, ZNF384, PPIL6, ERP27, PPM1N, FXYD3, USP53, CHRNA3, ATP7B, GRIN2D, WFIKKN2, PDE6C, ARMC3, ZNF23, PLCB2, NEK6, CIAO2A, IKZF4,
CDHR4, TNKS, ZPLD1, TNC, PCDHA5, ADGRD1, KCTD14, LRATD2, LHFPL2, KNTC1, ZBBX, SNX29, RWDD3, NLRP9, DPEP2, RSBN1L, H2BC7, OR52B4, ENKUR, EPHA1, LRCH2, CFAP100, NWD2, KRT75, PPP1R11,
TRIM10, C10orf53, BCDIN3D, GPBP1, RTP2, DUSP23, EQTN, INHBE, PTPDC1, TDRD1, RFX6, GID4, IL17D, GPR179, DYNLT4, RASL11A, COLEC10, NLRC5, WRAP73, CFAP57, CCDC89, SLITRK6, CFAP54, PLA1A, KCNH8,
HJV, UPK3B, GGNBP2, MCTS1, LYPD6, CEP112, EEF2KMT, LHFPL3, RRAS, IFITM3, NXPH1, SMIM5, USH2A, CACHD1, GDPD4, ZSCAN26, HPSE2, HGD, IL4R, LRRC3B, SETX, CEBPG, MPI, FAM167B, NPRL3,
DNHD1, CBLN4, CNMD, ZNF628, DALRD3, KIDINS220, OR10Q1, CIMIP5, KLRB1, SLC24A1, MYO3B, MPZL3, MMGT1, DRC9, STK32B, ULK4, OR4C3, NADK, STK33, C1QB, GK5, NFKB2, PCNX4, GHR, CFAP161,
KMT2E, ODAD3, SAXO2, SQLE, LRFN5, CLEC18B, SLC7A13, GREM1, DNAH12, CA3, GIMAP1-GIMAP5, CYP2C18, BDH2, SPATA18, CDC7, BBS9, CCNE1, CGA, CEMIP2, DNAH6, STXBP4, GNAT2, HTR4, PRDM1, TEKTL1,
IL4I1, SPSB3, MMP8, CUBN, MME, UBAP2, AKNAD1, ACOX1, SYF2, ARHGAP9, CHST10, SYK, IQCB1, LYPD6B, SSBP1, ZNF423, OXNAD1, SLC25A34, CLPP, SPA17, HAUS1, DVL1, MMP12, BMS1, TIPARP,
GIGYF1, PXYLP1, PLA2G4F, RPL13, MEGF11, SNAPC5, PDIA2, DDX24, SSPOP, ABCC4, PI4KA, MEIG1, BBX, CNTNAP4, TMEM176B, SLC6A14, RCN2, PPP1R3F, CD2, PTCHD3, CHFR, TTC16, STX5, GRIP1, TAS2R41,
PSMB2, KIF27, UBE2E3, CIB2, C19orf18, DNAH5, MRPL41, C22orf23, KIAA0040, NHLH2, WWP2, CFI, SPACA7, EME1, STXBP6, EBPL, TCF7L2, SNX31, DNASE1, TGIF2, LAMC3, APOBEC3B, MAP3K6, KIZ, MSX1,
SLC25A41, COL15A1, PCED1B, FZD7, MMP10, VRK1, TEKT1, TBC1D25, PNMA8B, CCDC28A, CDR2L, EEF1G, TPH1, PRC1, HARBI1, OR4M1, OR2AG1, LEMD3, CWF19L2, UAP1L1, ZAP70, NPTX2, SUCO, CA9, ZFR2,
PCDH18, PDXK, PYGL, PARVB, KLHL22, RBIS, SERPINB12, CHCHD4, FBXL13, CCDC97, CCR8, MROH6, SGMS2, CPSF1, DLL4, TIMP2, CAPN13, DYDC2, SLC25A18, STOML3, FGG, NBAS, DENND4C, BACE2, DDX20,
IFT81, SAXO6, TAF1, DNAI4, ABHD13, LIN28B, CD83, SNAP47, PSTPIP1, GOT1L1, SACK1D, RSPH3, ELFN1, DSG3, DNAJC4, DIPK1C, SEMA3D, ANKRD23, SCUBE3, COL5A3, KRTCAP3, ZNF18, SETDB1, WDFY1, RIMOC1,
WWTR1, SCML4, KCNG2, ADAMTS13, PAX3, STPG4, PHF7, TNFRSF13C, HIGD1C, MAD2L2, VWA5B1, ALPI, OR6N1, PIRT, SPACA9, FEM1B, ROBO1, FFAR2, FUT7, RAD23B, LRRC18, DRC11, JPT2, FAM217B, TCEANC,
RAP1B, GMNC, GABPB1, DLGAP5, ANXA2, CDHR5, FOXJ1, LY6G5B, OR4N5, C8orf76, B3GNT1, C4orf46, VGLL2, TTC29, WIF1, LRRC46, SMARCA1, TMEM87B, BDNF, PLEK, TULP3, FAM81B, ODAD1, FZD5, OBI1,
NEIL1, PSME1, NPHS1, AMIGO2, DCAF13, CCDC180, FNDC8, SULF1, LIN37, CTNNBIP1, DDX18, WDR27, DNM2, ANO1, DTX3, POFUT1, DNAJC6, MANBA, C16orf96, HEXD, CES5A, MUSK, SYNGR1, CYB5D2, MORN2,
SNTB1, GALNT14, SERPINF2, SUPT16H, XRRA1, PMPCA, ARID1B, RNF169, TSNAXIP1, ZDHHC18, BTG4, CNPY4, TLE2, MIA, CACFD1, ATAD3A, CFAP251, DYNC2H1, CHORDC1, PIGB, SYCE3, DRC1, METTL27, EPHA8, LSG1,
PPIE, SLC30A8, NRIP2, HOATZ, SERPINB8, DNAJC9, SEPTIN12, TTC36, FADS1, NT5C3A, WFDC5, RLN1, TAOK2, MALL, DDX41, TEX9, IFT43, SLC29A1, GLG1, AK7, IQUB, AQP2, PRPS1L1, AMT, TOM1L1,
TUBGCP5, TMEM222, USF1, PDZD7, RPSA, RAC3, CUL1, DNAAF3, NALCN, ACBD7, HPN, NIPAL2, NR3C1, TLR9, ADGRF5, TAB1, INTS12, YWHAQ, SEC24D, IFT46, MYCBP, GJD3, ULBP1, NKTR, CASTOR2,
ZNF277, UGT3A1, DISP3, PDS5A, ASL, DNAI3, CASKIN1, TMEM127, USP29, SUSD2, NTNG1, GZMK, LRP6, CYTH2, ZNF644, DNAJC27, SRSF3, MMP28, CHRNB3, SAMD11, GAP43, CTC1, PAQR3, FXR2, HYOU1

Low expression (523):
ATG10, DEPP1, NUAK1, ZNF691, UGT2B10, SYNRG, TMEM140, SYCN, EMILIN2, CBY3, TXLNA, THG1L, FHL2, CCKBR, IAPP, HTR3B, SPTLC3, CXCL16, CYTH4, BTG3, PRKCI, CHD1, ARHGAP25, SATB2, CXCR3,
SERTAD1, GSTM5, OOSP2, CANT1, BRMS1, DLX2, SDF2L1, TRH, FBLN5, RRP36, TCAF2, CIMAP2, CRH, OR5A1, OTOL1, TMC2, TUT7, C5orf47, CEP162, BOLL, ZC3HC1, CST9L, RYK, INTS7, CRACR2A,
CENPQ, HTRA1, CD4, ADRA2A, CCDC42, P2RX3, NLRC3, ZKSCAN8, SLC16A14, ABCC1, TRIM25, ZNF580, CD302, FAIM, KRT7, NSUN5, GDNF, DMP1, GDF2, MRGPRX3, TLR5, NIPBL, RUSC1, FGL2, F9,
PROCR, ZNF362, LRRC26, TRDN, BBLN, NIPA2, CCDC70, OCM, PDE11A, RASSF7, EXOSC6, C8orf33, TSC22D2, RNF139, CRISPLD2, MS4A6A, MYO1F, RAB7B, PCDHAC1, CRP, GALNT4, EPX, EEF1AKMT1, OLFML2B, USP51,
INHBC, SIAH3, CTF1, TRPM8, AGFG2, PFN4, RARRES1, ENTR1, DKKL1, TSLIG3B, HAO1, NXNL2, NQO2, SLC14A2, GPR87, STN1, TNN, PLA2G4B, TAS2R46, CLDN6, METRNL, PHTF1, ETV3, IL17RD, CPLX4,
RAB19, RGS19, TFAP2A, NR1I3, OR13G1, SOST, GNAZ, KCNA10, HSPA14, LEFTY1, ZG16, ACTRT2, SCP2, HDDC2, ADRB2, PTGIR, TSTD1, FGF20, LSM4, TFEC, SPON2, HOMER3, MTF1, MTR, ABCA8,
ZNF654, STX19, MAPKAP1, CTH, PFKFB4, OCEL1, COX6B2, C1orf146, TAP2, VILL, PFDN1, ZBTB48, APOA2, KCNQ4, RCOR1, MPO, DSE, NAA30, VCPIP1, CRTAP, TM6SF1, TLR8, PPM1J, PGR, RMND5B,
FFAR4, NIBAN1, FAM78A, IL7, LAS1L, ANKRD49, DHX29, KASH5, ZFAT, GUCA1B, GPT, CIZ1, GPN2, PPP1R9B, BLM, TBCK, ZNF770, GPR84, SPATA16, PLPPR5, IL16, COL23A1, GEN1, COL14A1, GGH,
SLC25A30, MAPRE1, BCR, BTN1A1, KIT, IGF2BP3, H2BC10, STAT5B, SOFU1, TRDMT1, SNRPB2, SERPINE1, ELOVL3, TOMM40L, BEND3, ALOX5AP, MTMR9, TXK, AKT2, HLA-A, MRPS12, B3GALNT2, NAA10, NPHP4, DCAF15,
RNF40, ZNF202, SERINC4, ANKAR, GLP2R, PTPRT, LRRC8E, PAFAH2, SSTR3, CFAP298, PRR16, ADAT1, ERF, FKBP14, DET1, GAL3ST4, PDCD11, LCK, EIF3B, PI15, MEP1A, KRT28, YIPF7, INPP5D, DSCAM,
PRELID3A, TNFRSF12A, VAMP7, MCEE, GDF9, MOS, SIGLEC10, GPR174, STBD1, ANKRD2, NELFE, ARFIP1, PRKCZ, CDC34, APBA2, URB2, EIF2A, SALL1, CDCP2, ACSS3, IGF2BP2, PDZK1IP1, TSGA10IP, FANCM, PTGIS,
IFIT2, ZNF613, TMEM218, ZNHIT1, MEGF10, CCN2, ADAMTS8, TXN, CTSE, SLC26A8, UBA7, SMCR8, KRT23, CEP290, C1orf35, MAP3K1, SH3TC1, TMEM219, XPA, DEPDC1B, RAB3D, PHF21A, AP4B1, CASP14, GTF2F2,
GPR143, PARP3, KIFC1, C5orf46, RNPEPL1, FBXL9P, FBXL21P, INTS6L, PROSER1, CPA2, YAP1, CYP1A2, TATDN1, SLC35F6, SLC9A5, SNRNP27, MFAP2, C8A, CCDC80, UNC93A, PIPOX, NCSTN, TGM1, MED23, MSRB2,
ROBO4, TSLIG3A, AFP, WDFY4, KCNMB3, HNF1B, SIX1, SLC25A53, ALKBH4, ATP12A, FBXO2, MYO5B, ZCCHC8, NUDT21, HDLBP, TMUB1, MUC6, MMS22L, MEI1, CREB3L3, LRCH4, SELENOO, SLC44A3, DNASE1L1, CSNK2B,
CSRNP2, ACYP1, SIL1, NRTN, TBX20, NNMT, S100A5, AGTR1, COX11, TBC1D2, F2, ZNF35, LENEP, DHX38, FOSL2, TBXA2R, FCMR, ECHDC2, LRRIQ1, SLC19A2, ADCY3, SLC16A8, SCN4A, AKR1C3, SHBG,
MRC2, NR2F2, TUSC2, DNAH10, KCNE2, ANKRD29, SCN11A, RELB, GRAMD1B, PPM1D, PSMD10, NIT1, ANKRD16, AHSG, CMTM3, DPF2, NFATC4, SFTPA1, CD70, TEX47, UGT2B17, PRRG2, PXK, HOXD3, RUNDC1,
CTNNAL1, COPB2, MCM5, SAA1, E2F4, SLC27A3, SLC16A4, NMB, ZCWPW2, TLE6, BCL7B, MYDGF, INO80C, POMK, RAX, FANCA, DACH2, SLC35A4, HS3ST2, MRPL52, FBXO40, GLIS1, TRIM54, JAML, GPX6,
PKD2, TMEM143, SLC17A5, SPDL1, AMZ1, RETSAT, TOR1B, TMEM14C, BAZ2A, NLRP10, FEM1A, PCDHB14, PCDHB3, FAHD1, TRMT61A, LGSN, MAML3, TCF23, SMIM3, ATP6V1G3, PABPC1L, MEX3A, PUSL1, THBD, ANGPTL2,
RNASE4, PRSS12, NCOA2, BAX, ATP6V1B1, EPS15L1, SLC28A2, ITIH1, CAND1, PRKD1, TEX56P, HMG20B, HS3ST1, FGFR1OP2, CLIP4, PTGES3L, ASGR1, XRCC6, PNPLA1, NDST3, CREM, S1PR4, FBF1, GSDMA, USH1C,
PRPF8, DMRT2, ITPRIP, SIGMAR1, RPP14, TMEM120A, TPD52L3, GAB2, CNTD1, GABRP, MFSD6L, MUC13, DFFA, ST8SIA5, MELK, GGT6, ARC, LHX6, RPS13, CEP164, ARHGAP21, CHCHD6, BMAL2, CAMKMT, FOXG1,
HAUS3, DVL2, TNFAIP3, PTPN22, ZNF658, LRFN4, SPTY2D1, PARD6A, LDLRAP1, CCS, BOP1, GNMT, RAB2B, NCAPD2, EPS8L3, LGALS2, HERPUD2, RASGRP4, CD200R1, PPP1R7, FOXD3, CASP8, TMEM9B

Gene set: Precommissural nucleus
